Neoplastic Processes
Homo sapiens, Enrichr library DisGeNET

Set type: genes associated with a disease
Resource: https://www.disgenet.org

Genes (12):
APOBEC3A APOBEC3B ERG ETV1 ETV4 ETV5 EWSR1 HDLBP HMGA2 HOXD9 HRAS USP6
